aqueous compound discrimination defective
Caenorhabditis elegans, WormBase phenotype annotations

Animals are unable to locate the gradient peak of a water soluble compound, which was generated on a uniform concentration of another compound.

Identifier: WBPhenotype:0001737
Parent terms: is a aqueous chemosensory response variant

Genes whose perturbation gives this phenotype (3):
- tax-2 (Cyclic nucleotide-binding domain-containing protein): (allele) WBPaper00031959
- che-1 (C2H2-type domain-containing protein;Transcription factor che-1): (allele) WBPaper00031959
- ceh-36 (Homeobox protein ceh-36): (allele) WBPaper00031959
